# Marshall syndrome

Organism: Homo sapiens
Source: Rat Genome Database disease ontology annotations
Evidence codes: EXP inferred from experiment; IAGP association of genotype and phenotype

An ectodermal dysplasia characterized by hypoplasia of the maxilla, nasal bones, and frontal sinuses, as well as calvarial thickening, myopia, early-onset cataracts, and sensorineural hearing loss that has material basis in heterozygous or homozygous mutation (most frequently affecting splice sites) in the COL11A1 gene on chromosome 1p21.1. Mutations, typically null, in the COL11A1 gene may also cause Stickler syndrome.

Genes annotated directly (1):
- COL11A1 (collagen type XI alpha 1 chain): EXP from CTD PMID:9529347; IAGP from ClinVar; IAGP from OMIM; 7 more | susceptibility, IAGP PMID:9529347

Identifier: DOID:0111510
Synonyms: deafness, myopia, cataract, saddle nose-Marshall type; MRSHS
Parent terms: is a sensorineural hearing loss; is a ectodermal dysplasia; is a osteochondrodysplasia; is a cataract; is a Craniofacial Abnormalities
Child terms with annotated genes: Marshall/Stickler Syndrome (1)
